apolipoprotein A-I-mediated signaling pathway
Rattus norvegicus, Gene Ontology annotations

The series of molecular signals initiated by apolipoprotein A-I binding to its receptor on the surface of a target cell, and ending with the regulation of a downstream cellular process, e.g. transcription.

Identifier: GO:0038027
Synonyms: apolipoprotein A-I-mediated signalling pathway
Parent terms: is a cell surface receptor signaling pathway
Aspect: biological process
Evidence codes: IEA electronic annotation; ISO sequence orthology; ISS sequence or structural similarity

Genes annotated directly (6):
- Abca1 (ATP binding cassette subfamily A member 1): involved in, IEA
- Abca7 (ATP binding cassette subfamily A member 7): involved in, ISS; ISO
- Itgav (integrin subunit alpha V): involved in, IEA; ISO
- Itgb3 (integrin subunit beta 3): involved in, IEA; ISO
- Mir33 (microRNA 33): involved in, ISO
- Rhoa (ras homolog family member A): involved in, ISO
